# regulation of peptide transport

Organism: Caenorhabditis elegans
Source: Gene Ontology annotations
Aspect: biological process
Evidence codes: IMP mutant phenotype

Any process that modulates the frequency, rate or extent of the directed movement of peptides, compounds of two or more amino acids where the alpha carboxyl group of one is bound to the alpha amino group of another, into, out of or within a cell, or between cells, by means of some agent such as a transporter or pore.

Genes annotated directly (7):
- F54C9.7 (uncharacterized protein): involved in, IMP PMID:21980510
- gpx-1 (Glutathione peroxidase 1): involved in, IMP PMID:21980510
- nspg-6 (DUF19 domain-containing protein): involved in, IMP PMID:21980510
- nhx-2 (Na(+)/H(+) exchanger protein 2): involved in, IMP PMID:12939266; IMP PMID:21980510
- mif-3 (MIF-like protein mif-3): involved in, IMP PMID:21980510
- ltah-1.2 (Peptidase M1 leukotriene A4 hydrolase/aminopeptidase C-terminal domain-containing protein): involved in, IMP PMID:21980510
- B0041.5 (Solute carrier family 35 member F5): involved in, IMP PMID:21980510

Further genes annotated to more specific terms (3):
- asna-1 (ATPase asna-1)
- hid-1 (Protein HID1)
- pag-3 (Zinc finger protein GFI1 homolog pag-3)

Identifier: GO:0090087
Parent terms: is a regulation of transport
Regulates: regulates peptide transport
Child terms with annotated genes: regulation of peptide secretion (3)
